ZNF502 (zinc finger protein 502)
Homo sapiens, ChEA3 tissue library, heart

Content: genes co-expressed with the factor in samples of this tissue

Co-expressed genes (300):
ASTE1, GPATCH11, GNPDA2, ABRAXAS2, ACTR6, OXR1, ZNF501, ZNF271P, PRELID3B, MSANTD4, NBN, SEPSECS, STXBP3, EXOC1, ZFP28, PDIK1L, TMEM117, BLZF1, CCDC126, MTMR6, RWDD4, MED7, FPGT, LYRM2, IBTK,
EFCAB7, EIF2A, MINDY3, SLC35A1, TBC1D12, URI1, ZNF432, SMIM13, PIGK, RNF139, SNX7, CLIC4, CCDC50, KRCC1, CCDC121, AGGF1, RP11-366M4.11, PLEKHF2, ATG5, HBP1, GLRB, EIF2S1, AZI2, BBS10, STX7,
LAMTOR3, ZNF572, ZFP2, RBM45, EMC2, RABL3, SCP2, ABCA11P, DDX59, TXNDC9, ERGIC2, CUL2, ARL8B, USP16, FBXL3, ZSCAN26, PNPLA8, CNEP1R1, FAM8A1, ODR4, WDR5B, ZNF155, VAMP7, ZHX1, SLC25A46,
RAB3GAP1, GOPC, ASNSD1, CMTR2, SFR1, SDAD1P1, IFIT5, RP11-111K18.1, ARL6, STAM2, ZNF287, ZNF542P, ZNF181, GINM1, TBK1, THAP1, ATG4C, COG3, COMMD10, FBXO4, DHX29, UPRT, CCDC43, PIGN, C1GALT1C1,
FKTN, SWT1, ARMC1, ZBTB41, TAPT1, CGGBP1, SCFD1, SEC22C, HCFC2, FASTKD3, PIK3CA, COPS4, ZBED8L, ARMCX5, IFT88, METTL18, ARL14EP, DHX32, TMEM47, ZMYM5, CREBL2, TOMM70, ZNF12, BTBD10, COMMD8,
GORAB, ING3, BPNT1, RNF11, ORC5, QTMAN, MTDH, PSMC6, COG6, CALM2, CDKL3, CEPT1, CTSO, RNF170, YME1L1, ZNF615, CEP20, KLHL20, ETAA1, RNF13, ARHGAP12, MSRB3, ADPRM, C10orf88, KATNA1,
TMEM263, ZNF449, NEK1, TRMO, TCAIM, FAM114A2, CHMP2B, LRRC40, NR3C1, MICU1, ELMOD2, KRIT1, DPM1, FASTKD2, MAP3K7, FOXN2, BIVM, ZNF304, TBC1D19, LMBRD2, VPS35, SNX4, CFAP418, AP5M1, FAABTP,
DCTN4, ZNF17, ZNF630, TIPRL, GTF2H1, AGPS, ATP11B, AP3M2, RBAK, XPA, ERLEC1, ZNF654, MOSPD1, MBLAC2, NUCB2, BBS2, MMGT1, MTFR1, RPS6KC1, TTC27, CDC27, ABCD3, ZDHHC17, ZNF14, STT3B,
EXOC5, RLIG1, RNF19A, FMO4, TRUB1, ZNF763, CDC42, SLC35F5, POLR2M, ZBTB6, PALS1, NADK2, CHMP3, TSEN15, TIGD7, ZNF354A, SLC30A9, LZIC, ZNF25, UFM1, ZNF41, RAB5A, ANAPC10, IPO8, PEX13,
SKIC3, UTP14C, GASK1B, SRBD1, ZNF230, SUZ12, LANCL1, DORIP1, ZSCAN31, PJA2, AF186192.5, MTRF1, RCHY1, SEPTIN10, QRSL1, TMEM126B, MMUT, RBM18, FAM3C, DCK, THAP12, SEC22A, MRPS35, TRAPPC6B, AASDH,
SELENOT, ZNF823, RABGEF1, GPR180, HYLS1, FHIP2A, INTS13, PRORP, ZNF565, ZCCHC4, JAZF1, DDX1, ZFP3, LIG4, ARB2A, ZNF180, NCK1, CAPN7, ZFR, DNAJC21, WDR47, ARL5A, CASP7, LEPROT, BAG5,
STYX, VPS54, CRK, RP11-313P13.4, AFG1L, ATPSCKMT, PPP2R3C, SCAF11, PEX12, ZNF491, PIBF1, OSBPL8, WDR48, FBXO28, PTER, DNAJC28, ZNF354C, DUS4L, ALDH9A1, MORN2, ABI1, TAOK3, ATF2, ZNF132, UFL1
